Organism: Homo sapiens
Source: ChEA3 tissue library, urinary
Content: genes co-expressed with the factor in samples of this tissue

Co-expressed genes (300):
DCP2, GXYLT1, RP11-420K14.1, RPL7AP71, SMIM13, RP11-15P13.1, RPS7P12, RPL7P21, CTC-303L1.1, ZNF680P1, RP11-160C18.5, QRSL1P2, YME1L1P1, RP11-170L3.5, KB-67B5.12, WBP1LP8, CTC-463N11.1, LPAR4, RP11-436P7.2, RP11-566F5.2, RP11-124D9.1, CTC-535M15.1, AC136352.2, RP11-507K13.4, SOCS4,
RP11-15H20.2, SLC25A38P1, TWF1P1, FANCD2P2, OR7E163P, PRPF38AP2, CTD-2290P7.1, AC019129.1, RP1-212G6.4, SRP68P2, RP11-317N8.4, TMEM14DP, FGFR3P6, XRCC6P3, RPSAP65, ACTL7A, POTEA, CH507-210P18.3, RP11-757H14.2, RP11-157D18.2, EIF3LP1, CCNT1, RLIM, FEM1B, THAP12P8,
ZNF614, CTC-308K20.3, AC002519.6, RP11-300D11.3, PIP5K1P2, RP11-332G1.1, H3P44, TERF1P5, RP11-249L21.4, RP11-478B9.3, RPL5P20, RPL27AP8, RP11-351I21.7, RPL37AP1, PANK3, BICD1P1, SLC25A5P3, HNRNPA1P32, RP11-182N22.7, HNRNPABP1, NOP56, CTD-2272G21.2, FAM231B, PRPS1L1, RBMXP2,
E2F6P3, RPL21P110, OSTCP2, RBAK, DCAF13P3, RPL9P28, MRPS30, WIZP1, PCMTD1P2, ZPR1, ZNF519P3, THAP12, GS1-259H13.7, HSPA8P4, KRT18P65, SPCS2P3, RPS2P35, ZNF678, UBE3AP2, RP11-540B6.2, ZNF734P, HNRNPA1P45, CHCHD2P9, RPS15AP36, RP11-175E9.2,
CTC-455F18.3, VDAC1P1, RP11-565J7.1, PURB, CTD-2319I12.3, CTBP2P4, VTI1BP2, RP11-613H2.2, RPL5P9, SALL1P1, ALG10B, PDZD8, RP13-228J13.6, RBM12B, RPS4XP8, HNRNPLP1, CHML, RPL7P24, MKI67P1, RP11-419L20.2, TMEM170B, KCTD9P1, HNRNPA1P65, LATS1, AC092664.1,
ZNF724, LSM11, NPM1P27, RP5-874C20.7, ZBTB10, RP11-293B20.2, GTF3C4, PAICSP5, KLHL11, RP11-395C3.1, PCDHA14, FBXO28, RP11-536C10.12, SUV39H2, STAG2, CCSAP, RBBP4P5, CTC-559E9.12, MTX3, BMPR1AP2, RPL3P12, LL0XNC01-221F2.2, PAICSP4, CTB-78O21.1, NSD1,
ARL5B, ZNF507, SLC35G3, RPS3AP30, RPL12P4, KHSRPP1, KRT18P38, RMND5A, CTB-88F18.2, IPO7P1, AC010878.3, ARL5AP4, NUTM2HP, HNRNPKP2, ZNF770, CYP51A1P2, RP11-144L1.8, HSPA8P11, PYGO1, SINHCAFP3, SLC30A10, ZNF260, BEND4, ZFX, CNOT6,
AC073055.2, JMY, KRT8P7, ZDBF2, RP11-69M1.3, CCNJP1, EEF1A1P19, GPR63, CCP110, KLHL15, KNOP1P4, LIN28B, ZFP30, LDHAL6FP, RHOQP2, RPS4XP1, LPGAT1, DGKZP1, GRPEL2, ERI2, RP11-397J20.1, RABEP1, BP-2171C21.4, RPL15P3, RP11-536P16.5,
SMIM17, ZMYM1, KLHDC10, USP46, PPM1AP1, KBTBD6, TASOR2, ZNF138, TAF1D, RP11-535M15.2, SLC35B4, JADE3, ZNF850, RBM12, RP11-598P20.3, RP11-25H11.1, RPS2P4, SESN3, AC078899.1, KRR1, APC, ZNF845, ZSCAN29, PPP4R3A, RP11-113I24.1,
REXO1L8P, POM121L14P, ZNF106, RP11-561O4.1, ZNF45, ZZZ3, DICER1, PRR25, MAFF, HNRNPA1P27, ZFP82, RP6-24A23.6, CCDC117, FLVCR1, USP37, VIRMA, RLF, CTDSPL2, GLULP3, ZNF420, TMED8, SETP14, RAD1, ZBTB34, USP50,
BRI3BP, FZD3, CCDC28A-AS1, HNRNPA3P11, HSPA8P9, ZNF726, EEF1A1P14, NUP58, ZYG11B, QSER1, ZNF790, CTAGE9, UBE2W, ABHD13, HSPA8P5, SENP2, LAGE3P1, RP11-384B12.3, NHLRC2, RC3H2, PRDX3P1, NUP50, PKDREJ, SACS, PLEKHA3,
RP11-3D23.1, KLF12, ZBTB33, RRP15, RP11-428G5.7, AKAP11, ZNF644, BMI1, RPL6P27, RP11-49C9.2, HRK, FAT3, RNF169, RPL7AP10, NR1D2, AQR, PHF6, AGGF1, USP1, RBM17P4, TRMT5, MFAP3, TEX15, RP11-100N21.1, ARHGAP20

Transcription factor: SMAD5 (SMAD family member 5)
